glomerulonephritis
Homo sapiens, Harmonizome dataset GAD Gene-Disease Associations

A nephritis that causes inflammation of the glomeruli located_in kidney. (Human Disease Ontology, DOID_2921)

Set type: disease
Association: gene-disease associations curated from genetic association studies
Measurement: genetic association by data aggregation from genome-wide association and other genetic association studies

Genes (7):
CFH, CFHR5, AGTR1, CD14, ACE, AGT, PON1
